Organism: Homo sapiens
Source: Enrichr library Rummagene signatures
Set type: gene sets mined from supplementary tables of open-access papers
Resource: https://rummagene.com/

Labelled down (52):
- METTL3 (methyltransferase 3, N6-adenosine-methyltransferase complex catalytic subunit)
- IARS1 (isoleucyl-tRNA synthetase 1)
- RPH3A (rabphilin 3A)
- SORL1 (sortilin related receptor 1)
- RIT2 (Ras like without CAAX 2)
- CAP1 (cyclase associated actin cytoskeleton regulatory protein 1)
- GABRG3 (gamma-aminobutyric acid type A receptor subunit gamma3)
- CDH10 (cadherin 10)
- CYFIP2 (cytoplasmic FMR1 interacting protein 2)
- ADRA1B (adrenoceptor alpha 1B)
- ORC3 (origin recognition complex subunit 3)
- KCNK7 (potassium two pore domain channel subfamily K member 7)
- COXFA4 (cytochrome c oxidase associated subunit FA4)
- CDC37 (cell division cycle 37, HSP90 cochaperone)
- TAGLN3 (transgelin 3)
- HEXB (hexosaminidase subunit beta)
- FKBP1B (FKBP prolyl isomerase 1B)
- RLF (RLF zinc finger)
- NXT1 (nuclear transport factor 2 like export factor 1)
- ANKRD11 (ankyrin repeat domain 11)
- GABARAPL2 (GABA type A receptor associated protein like 2)
- BMPR2 (bone morphogenetic protein receptor type 2)
- CITED1 (Cbp/p300 interacting transactivator with ED-rich tail 1)
- FBXO34 (F-box protein 34)
- PPA1 (inorganic pyrophosphatase 1)
- GSTT2 (glutathione S-transferase theta 2 (gene/pseudogene))
- RGS4 (regulator of G protein signaling 4)
- TUBB3 (tubulin beta 3 class III)
- OSBPL3 (oxysterol binding protein like 3)
- UQCRC1 (ubiquinol-cytochrome c reductase core protein 1)
- CORO1C (coronin 1C)
- GLA (galactosidase alpha)
- REEP1 (receptor accessory protein 1)
- MRPL9 (mitochondrial ribosomal protein L9)
- CDC7 (cell division cycle 7)
- KPNA2 (karyopherin subunit alpha 2)
- GYG1 (glycogenin 1)
- CAMK1G (calcium/calmodulin dependent protein kinase IG)
- ADK (adenosine kinase)
- FAU (FAU ubiquitin like and ribosomal protein S30 fusion)
- FXYD7 (FXYD domain containing ion transport regulator 7)
- PFDN5 (prefoldin subunit 5)
- TUBA4A (tubulin alpha 4a)
- SERPINI1 (serpin family I member 1)
- RPL6 (ribosomal protein L6)
- EPB41L3 (erythrocyte membrane protein band 4.1 like 3)
- KCNF1 (potassium voltage-gated channel modifier subfamily F member 1)
- ACTR1B (actin related protein 1B)
- GSTT2B (glutathione S-transferase theta 2B)
- ZNF706 (zinc finger protein 706)
- CTPS1 (CTP synthase 1)
- SNAP91 (synaptosome associated protein 91)

Gene list: PMC10043000-41598 2023 30904 MOESM1 ESM.docx-1-Down-regulated DEGs 2
Study: PMC10043000
